Organism: Homo sapiens
Source: miEAA, NPInter mature

microRNAs (8):
- hsa-miR-106a-3p
- hsa-miR-154-3p
- hsa-miR-188-3p
- hsa-miR-204-3p
- hsa-miR-211-3p
- hsa-miR-487a-3p
- hsa-miR-489-3p
- hsa-miR-6866-3p

microRNA set: AC093391.2
